# regulation of peptide transport (GO:0090087)

Organism: Caenorhabditis elegans
Source: WormEnrichr library GO Biological Process AutoRIF
Set type: genes linked to the term through PubMed papers that mention both

Genes (128):
- aak-2 (5'-AMP-activated protein kinase catalytic subunit alpha-2)
- aex-3 (MAP kinase-activating death domain protein)
- ahr-1 (Aryl hydrocarbon receptor protein 1)
- apr-1 (Adenomatous polyposis coli protein;Adenomatous polyposis coli protein-related protein 1)
- arf-6 (ADP-ribosylation factor 6)
- atfs-1 (Stress activated transcription factor atfs-1)
- C30H6.8 (protein-disulfide reductase)
- C56E6.2 (Ras-related protein Rab-21)
- cdc-42 (Cell division control protein 42 homolog)
- ced-10 (Ras-related protein ced-10)
- ced-13 (uncharacterized protein)
- ceh-28 (Homeobox protein ceh-28)
- cfz-2 (Frizzled-2)
- cha-1 (Choline O-acetyltransferase)
- chin-1 (Chimerin 2)
- cki-1 (Cyclin-dependent kinase inhibitor 1)
- clec-4 (C-type LECtin)
- clec-67 (C-type lectin domain-containing protein)
- clh-1 (CBS domain-containing protein)
- cmk-1 (Calcium/calmodulin-dependent protein kinase type 1)
- cnb-1 (EF-hand domain-containing protein;Protein phosphatase 2B regulatory subunit cnb-1)
- cnnm-5 (Metal transporter cnnm-5)
- cup-5 (Polycystin cation channel PKD1/PKD2 domain-containing protein)
- cwn-1 (Protein Wnt-1)
- daf-10 (Intraflagellar transport protein 122 homolog)
- daf-12 (Nuclear hormone receptor HR3;Nuclear hormone receptor family member daf-12)
- daf-16 (Forkhead box protein O)
- daf-2 (Insulin-like receptor subunit beta;Protein kinase domain-containing protein;receptor protein-tyrosine kinase)
- daf-4 (Cell surface receptor daf-4;Serine/threonine-protein kinase receptor;receptor protein serine/threonine kinase)
- dbl-1 (Protein dbl-1)
- dlk-1 (Mitogen-activated protein kinase kinase kinase dlk-1)
- dma-1 (LRRCT domain-containing protein)
- drl-1 (Protein drl-1)
- dsh-2 (DiSHevelled related)
- dyf-11 (TRAF3-interacting protein 1)
- dyf-19 (Fas-binding factor 1 C-terminal domain-containing protein)
- dyn-1 (Dynamin)
- eat-2 (Neuronal acetylcholine receptor subunit eat-2)
- egl-10 (Regulator of G-protein signaling egl-10)
- egl-17 (uncharacterized protein)
- elt-2 (Transcription factor elt-2)
- ets-4 (Transcription factor ets-4)
- eva-1 (Protein eva-1;SUEL-type lectin domain-containing protein)
- fbf-1 (Fem-3 mRNA-binding factor 1)
- fbl-1 (Fibulin-1)
- flp-2 (SPREPIRF-amide)
- flp-21 (GLGPRPLRF-amide)
- flp-5 (GAKFIRF-amide)
- fpn-1.1 (Solute carrier family 40 member)
- glo-3 (Gut granule LOss)
- glp-4 (Valine--tRNA ligase)
- glr-1 (Glutamate receptor 1)
- hsf-1 (Heat shock transcription factor hsf-1)
- ina-1 (Integrin alpha ina-1)
- klp-4 (Kinesin motor domain-containing protein)
- let-2 (Collagen alpha-2(IV) chain)
- lgl-1 (Lethal giant larvae homologue 2 domain-containing protein)
- lin-17 (Frizzled-4)
- lin-23 (F-box domain-containing protein;F-box/WD repeat-containing protein lin-23)
- lin-45 (Raf homolog serine/threonine-protein kinase)
- lys-1 (Lysozyme-like protein 1)
- lys-2 (Lysozyme-like protein 2)
- madd-3 (Protein kinase domain-containing protein;putative dual specificity protein kinase madd-3)
- madd-4 (Protein madd-4)
- mdt-28 (Coiled-coil domain-containing protein mdt-28)
- mig-17 (Metalloprotease mig-17)
- mig-18 (Abnormal cell migration protein 18)
- mig-5 (Segment polarity protein dishevelled homolog mig-5)
- mul-1 (ShKT domain-containing protein)
- nap-1 (Nucleosome assembly protein 1-like 1)
- ncbp-2 (Nuclear cap-binding protein subunit 2)
- ncs-4 (EF-hand domain-containing protein)
- ncs-5 (EF-hand domain-containing protein)
- ncs-7 (EF-hand domain-containing protein)
- nhr-49 (NR LBD domain-containing protein;Nuclear hormone receptor family member nhr-49)
- nhr-8 (Nuclear hormone receptor family member nhr-8)
- nhx-2 (Na(+)/H(+) exchanger protein 2)
- nlg-1 (Carboxylesterase type B domain-containing protein;Neuroligin-1)
- par-3 (PDZ domain-containing protein;Partitioning defective protein 3)
- par-6 (Partitioning defective protein 6)
- pat-4 (Integrin-linked protein kinase homolog pat-4)
- pbo-1 (EF-hand domain-containing protein)
- pbo-4 (Na(+)/H(+) exchanger protein 7)
- pha-4 (Defective pharyngeal development protein 4)
- pkc-1 (Protein kinase C;Protein kinase C-like 1B)
- pkc-3 (Protein kinase C-like 3)
- pmk-1 (Mitogen-activated protein kinase pmk-1)
- pmk-3 (Mitogen-activated protein kinase pmk-3;mitogen-activated protein kinase)
- puf-8 (PUM-HD domain-containing protein)
- rab-10 (Ras-related protein Rab-10)
- rab-5 (small monomeric GTPase)
- rab-7 (Ras-related protein Rab-7a)
- rabx-5 (Rab5 GDP/GTP exchange factor)
- rei-1 (Guanine nucleotide exchange factor rei-1)
- ric-19 (Resistance to inhibitors of cholinesterase protein 19)
- rin-1 (Protein kinase domain-containing protein;Protein sprint;Rab-GAP TBC domain-containing protein;SH2 domain-containing protein;TLDc domain-containing protein;VPS9 domain-containing protein)
- rme-1 (Dynamin-type G domain-containing protein)
- sand-1 (Vacuolar fusion protein MON1 homolog)
- sdpn-1 (SH3 domain-containing protein)
- sek-1 (Dual specificity mitogen-activated protein kinase kinase sek-1)
- sek-3 (mitogen-activated protein kinase kinase)
- ser-7 (G-protein coupled receptors family 1 profile domain-containing protein)
- shl-1 (BTB domain-containing protein)
- skn-1 (BZIP domain-containing protein;Protein skinhead-1)
- skpt-1 (F-box domain-containing protein)
- sma-6 (Serine/threonine-protein kinase receptor sma-6)
- smo-1 (Small ubiquitin-related modifier)
- snb-1 (Synaptobrevin-1)
- sur-6 (Serine/threonine-protein phosphatase 2A regulatory subunit sur-6)
- svh-2 (Tyrosine-protein kinase receptor svh-2)
- swip-10 (Metallo-beta-lactamase domain-containing protein 1)
- sys-1 (Beta-catenin homolog sys-1)
- tax-6 (Serine/threonine-protein phosphatase 2B catalytic subunit)
- tbc-2 (PH domain-containing protein)
- tbc-8 (Rab GTPase-activating protein tbc-8)
- tcer-1 (Transcription elongation regulator 1;WW domain-containing protein)
- tra-3 (Calpain-5)
- trx-3 (protein-disulfide reductase)
- unc-11 (Phosphatidylinositol-binding clathrin assembly protein unc-11)
- unc-116 (Kinesin heavy chain)
- unc-40 (Netrin receptor unc-40)
- unc-43 (Calcium/calmodulin-dependent protein kinase II association-domain domain-containing protein;Calcium/calmodulin-dependent protein kinase type II)
- unc-52 (Basement membrane proteoglycan;Basement membrane-specific heparan sulfate proteoglycan core protein;Ig-like domain-containing protein)
- unc-97 (LIM domain-containing protein unc-97)
- vps-33.1 (Vacuolar protein sorting-associated protein 33A)
- vps-33.2 (Vacuolar protein sorting-associated protein 33B)
- wrm-1 (Armadillo repeat-containing protein wrm-1)
- zag-1 (Zinc finger E-box-binding homeobox protein zag-1)
